Organism: Macaca mulatta
Source: Gene Ontology annotations
Aspect: biological process
Evidence codes: IBA biological aspect of ancestor; IEA electronic annotation; ISS sequence or structural similarity

Genes annotated directly (7):
- SFRP4 (secreted frizzled related protein 4): involved in, IEA; ISS
- ITGA3 (integrin subunit alpha 3): involved in, IEA
- FST (follistatin): involved in, IBA
- TFAP2B (transcription factor AP-2 beta): involved in, IEA; ISS
- TWSG1: involved in, IBA
- FSTL3 (follistatin like 3): involved in, IBA
- PRMT1 (protein arginine methyltransferase 1): involved in, IEA

Further genes annotated to more specific terms (60):
- ACVRL1 (activin A receptor like type 1)
- ARK2C (arkadia (RNF111) C-terminal like ring finger ubiquitin ligase 2C)
- BAMBI (BMP and activin membrane bound inhibitor)
- BMP4 (bone morphogenetic protein 4)
- CCN1 (cellular communication network factor 1)
- CDH5 (cadherin 5)
- CER1 (cerberus 1, DAN family BMP antagonist)
- CHRD (chordin)
- CHRDL1 (chordin like 1)
- CHRDL2 (chordin like 2)
- CRB2 (crumbs cell polarity complex component 2)
- DLX1 (distal-less homeobox 1)
- ELAPOR2 (endosome-lysosome associated apoptosis and autophagy regulator family member 2)
- ENG (endoglin)
- FBN1 (fibrillin 1)
- FBXL15 (F-box and leucine rich repeat protein 15)
- FOXD1 (forkhead box D1)
- GDF2 (growth differentiation factor 2)
- GDF3 (growth differentiation factor 3)
- GDF5 (growth differentiation factor 5)
- GPR155 (G protein-coupled receptor 155)
- GREM1 (gremlin 1, DAN family BMP antagonist)
- GREM2 (gremlin 2, DAN family BMP antagonist)
- HIPK2 (homeodomain interacting protein kinase 2)
- HTRA3 (HtrA serine peptidase 3)
- ILK (integrin linked kinase)
- KCP (kielin cysteine rich BMP regulator)
- KDR (kinase insert domain receptor)
- LEMD3 (LEM domain containing 3)
- LRP2 (LDL receptor related protein 2)
- NBL1 (NBL1, DAN family BMP antagonist)
- NGLY1 (N-glycanase 1)
- NOG (noggin)
- NOTCH1 (notch receptor 1)
- NUMA1 (nuclear mitotic apparatus protein 1)
- RBPJ (recombination signal binding protein for immunoglobulin kappa J region)
- SCUBE3 (signal peptide, CUB domain and EGF like domain containing 3)
- SKI (SKI proto-oncogene)
- SKIL (SKI like proto-oncogene)
- SKOR1 (SKI family transcriptional corepressor 1)
- SKOR2 (SKI family transcriptional corepressor 2)
- SMAD2 (SMAD family member 2)
- SMAD6 (SMAD family member 6)
- SMAD7 (SMAD family member 7)
- SMURF1 (SMAD specific E3 ubiquitin protein ligase 1)
- SMURF2 (SMAD specific E3 ubiquitin protein ligase 2)
- SORL1 (sortilin related receptor 1)
- SOST (sclerostin)
- SOSTDC1 (sclerostin domain containing 1)
- SOX11 (SRY-box transcription factor 11)
- SPART (spartin)
- SULF1 (sulfatase 1)
- TMEM53 (transmembrane protein 53)
- TNFAIP6 (TNF alpha induced protein 6)
- TRIM33 (tripartite motif containing 33)
- UBE2O (ubiquitin conjugating enzyme E2 O)
- VWC2 (von Willebrand factor C domain containing 2)
- VWC2L (von Willebrand factor C domain containing 2 like)
- WNT1 (Wnt family member 1)
- ZNF423 (zinc finger protein 423)

GO term: regulation of BMP signaling pathway
Any process that modulates the frequency, rate or extent of the activity of any BMP receptor signaling pathway.
Identifier: GO:0030510
Synonyms: regulation of BMP signalling pathway; regulation of bone morphogenetic protein signaling pathway; regulation of bone morphogenetic protein signalling pathway
Parent terms: is a regulation of transmembrane receptor protein serine/threonine kinase signaling pathway; is a regulation of cellular response to growth factor stimulus
Regulates: regulates BMP signaling pathway
Child terms with annotated genes: positive regulation of BMP signaling pathway (25); negative regulation of BMP signaling pathway (36)
